# Type 2 diabetes mellitus_Muscle tissue_GSE12643

Organism: Homo sapiens
Source: Harmonizome dataset GEO Signatures of Differentially Expressed Genes for Diseases
Set type: disease perturbation
Association: gene-disease associations by differential expression of gene following disease perturbation
Measurement: gene expression by microarray

Increased expression (300):
KNTC1, ZSCAN12, GAD1, BRAF, GDE1, BPI, EML1, IMPG1, PROZ, ZNF780A, RAD51B, R3HCC1L, NDRG4, CYB5R3, E2F6, BTD, ELF5, SLC13A3, DPF2, CD81, TAF4B, PDE6C, TKTL1, AP4E1, DMP1,
IFT70A, TRAFD1, N4BP3, ADAM20, ANO3, TACR1, SCYL3, OTULINL, EXT2, UHRF2, XRCC1, CNTRL, RRN3, SSX3, ABCA12, CTNNBIP1, ATXN7L1, GRIK2, ARL4D, ALOX15B, SV2C, RNASEH2A, MATN2, PDE12, ACVR1,
RAD51AP1, STK16, TNFRSF9, FER, CRISP1, GIT2, TFDP2, CXCL13, POLR3C, ZNF75D, RNF216, HMGCL, S100A7, BRAP, CDH12, ARRB2, BMP3, RTF1, CRISP2, CKM, ACSM3, KCNJ8, RBM10, TBXT, BRDT,
CHEK1, TLE2, SIK3, ST7, ABCC4, GTF2E2, TXK, SERPIND1, ZNF143, CDC40, AKAP4, ZNF81, PTTG2, PDE3A, TPGS2, LINC00563, ZNF250, SLC67A1-AS, PIWIL1, COCH, ZNF202, TRIM9, IAPP, MUC4, AKR1B10,
ZNF85, GTPBP10, CHRNB3, PDK4, FGL2, RAG1, TSBP1, CD38, KLF4, CTSW, VSNL1, ATP1A3, IL1RN, L3MBTL1, OMG, PRR4, COX10, CSF2RB, GAB1, LAMP1, NFE2, DCT, SNAPC4, DPH2, LIN7A,
PRSS16, VAMP3, SAA4, ASF1A, SLC2A2, CCN4, RORA, TRIM23, KLF11, ERP44, SOX30, AGTPBP1, ABCB6, SLC12A5, CLCA2, HNF4G, CLIC5, POU4F2, ANKRD26, GZMB, NRG2, APOA2, TRAK2, AFM, PZP,
AP2A2, ENOX2, ZNF35, ST14, CA2, EAPP, FOLR2, AP3B2, ZNF137P, DKFZP586K1520, OVGP1, IFNA10, SLC30A4, C4BPB, FAM76A, DRG1, LOC145678, CARD8, RHCE, PLK1, GAB2, COIL, MBL1P, POLR3D, ARSB,
KRT16, CRKL, TPD52, CLP1, MEP1B, TMEM106C, CDC14A, NQO1, IRF2BP1, TYMS, TOM1, GMPR, ABCC2, GRIN2B, CLDN10, ISG20, PLEKHO2, F13B, FNDC3A, ZNF516, STATH, NGDN, MASP1, PPP2R5C, IGHV5-78,
ANXA9, FANCC, NR5A2, NOAZFP, SPINT3, GALK1, ADGRE2, CCN6, PARD6B, GYPE, DRD1, KYAT3, STRN, SOX13, GRIK1, MAP3K3, LMO1, NCKAP1L, IL23A, TERF2, GTF2A1, PC, VAPB, CEP68, BRS3,
MLH1, PPP1R10, CCNE1, ALMS1, ST8SIA1, ZFTRAF1, AKAP5, TADA2A, KIAA0087, TMEM186, XDH, MCM2, MYO16, NOP14-AS1, GH2, ZFY, SH3GL3, TACR3, DDO, CAST, CHRNE, MAP2K2, WASF2, VWA5A, NPHP4,
DEPP1, P2RY10, INE2, SNTA1, CLCA1, NDST2, PSEN1, FAM114A1, RBBP8, PHYHIP, RIMS1, SORCS3, SLC2A4, SHC1, RGN, ITPK1, EEIG1, IFT38, MARF1, KLK13, NEUROG3, DLEU2, MNX1, TLR3, DNAH9,
YBX1, TPO, OSBPL2, CEP152, TDRD7, PLOD3, HDAC5, NET1, KIF3C, PDGFRA, TCL1A, MIR124-1HG, CYP26A1, TSPOAP1, KCND3, SIGLEC6, LORICRIN, CHRNA5, ADGRE5, TIAM1, S100A5, FKBP15, ETV4, GRM8, ALX3

Decreased expression (300):
KALRN ADSS2 BICD1 RIMS2 NFE2L3 AFP REL HDAC6 CERNA1 BAGE ISG20L2 GPR50 PIGA COX20 IDS PTPRC MAP3K9 NOX1 LARGE1 GZMH SSX2IP ASTN1 HLA-DQA1 RPIA ALDH1L1
GCKR PDE6H DLX4 ZNF710 CYP11B1 LGR5 FZD5 SULT1B1 DNAJC6 SELPLG NEU3 PIN4 PPIL2 COL19A1 ST8SIA4 CSDC2 AVIL HSPH1 CYLC2 CDK3 CNKSR1 IGHMBP2 SCGB1D2 PHTF1 TTPA
RNF8 LRRC8B TTLL3 LRP6 USP6 NAT9 DSC3 ABCG2 IFNA5 AHCTF1 UTP20 CRYGD ATP7A PWP2 CALCR RFX5 SKAP1 DLGAP1 ZNF124 EPM2AIP1 CD36 VASP TFIP11 CR1L NECAB2
ATP10B RAB27A MECOM GPR15 HOXB5 WRN PDE6B FOXI1 RBFA ATF7 ZZEF1 ATG4A PRSS53 CEP290 ELOVL6 POU3F1 ARSL SEMA4D ALK ZNF646 AGER OFD1 FCER1G DUSP7 PPP1R12B
ADGRB2 CCL18 GRP ELK4 UCKL1 CIB2 UBE3A DIS3 SLC19A2 XK MANF SLC4A3 DHODH PCDHGB7 PDHA1 MPHOSPH10 KRT4 TOP3A LST1 BICDL1 POP1 DHRS2 PDGFB CD79B RUNDC3A
ITGA8 PDCD2 WWP1 H1-6 HTN3 NOP14 HOXB7 CDK13 SFPQ PLXDC1 ERI2 MCC ZNF23 CRH PRKCI PRDM2 ASCC3 GPC3 IGF1 TGDS TMEM63A REN OSGEP BAIAP3 CYP2C9
PRKCD PRKX MAP3K1 SPTA1 HIC2 RAP1GAP2 ZNF274 CASK PRL SSPN EDDM3A SIN3B YLPM1 ST20 ENPEP TLR5 CTNNA2 SRRM2 CARTPT RRN3P1 WT1-AS TCERG1 UBE2V2 PPP2R2B DYNC1I1
HLA-DQB1 ERBB4 NRXN2 GNAI3 CRYBB1 H2AC11 SYCP1 GPR20 TCF15 CLTA FRK OPRM1 RPH3A MARK3 UNC93A F2 PRP4K NPY5R PGGT1B KIF5C C3AR1 LMTK1 NPPA PTH NIPA2
DIP2C IL10 TBKBP1 WNT8B NHLH2 STX1A CHN1 LIG4 MYB NPHP1 GTF2H2 SKIL HBE1 SMARCB1 HMOX2 SF3B1 MEGF6 FMO4 CHM SLC27A2 SREK1IP1 HOMER1 B4GALNT1 STX16 DLK1
SHOX GTF2H2B TGM4 PCDHGA8 GCA GPR3 NKX3-2 MPZ ZNF211 SERPINB9 OLIG2 PLK3 ACKR5 SF1 CNTN5 PXDC1 TRAF5 HMGXB3 SMA4 HMBS PNLIPRP1 ADAM7 EXTL1 WDR77 CBX3
PSCA SLC18A3 CEACAM4 IFNA2 CHEK2 SEMA7A LAD1 HTR2C IGKV1OR2-118 ZRSR2 LCE2B KCNN1 CACNA1C TRAF4 TRAIP GAD2 F7 HLA-DMB MUC3A SMARCD3 ANKRD6 KIAA0930 KCNJ10 KIN ZNF239
ACOT11 CACNA1B ACOX3 KRT17 IGSF9B CSF3R TRPM1 ARID4A PAH ADH7 DRP2 PTPRD CACNB2 HNRNPA3 PLCB4 CLK3 KCNB1 PADI2 GCM1 SIT1 ATP2A2 SPTB CCNH GUCY1B1 ATP2B2

Study: GSE12643
Link: http://www.ncbi.nlm.nih.gov/geo/query/acc.cgi?acc=GSE12643
